Organism: Homo sapiens
Source: Harmonizome dataset DisGeNET Gene-Phenotype Associations
Set type: phenotype
Association: gene-phenotype associations curated from genetic association studies
Measurement: genetic association by data aggregation from genome-wide association and other genetic association studies

Genes (15):
- REEP1 (receptor accessory protein 1)
- ATN1 (atrophin 1)
- PLEKHG4 (pleckstrin homology and RhoGEF domain containing G4)
- RTN2 (reticulon 2)
- POLG (DNA polymerase gamma, catalytic subunit)
- VAMP1 (vesicle associated membrane protein 1)
- SAR1B (secretion associated Ras related GTPase 1B)
- FXN (frataxin)
- SETX (senataxin)
- GBA2 (glucosylceramidase beta 2)
- PDYN (prodynorphin)
- STUB1 (STIP1 homology and U-box containing protein 1)
- ATXN1 (ataxin 1)
- MPV17 (mitochondrial inner membrane protein MPV17)
- VPS37A (VPS37A subunit of ESCRT-I)

Gene list: Impaired Proprioception
A loss or impairment of the sensation of the relative position of parts of the body and joint position. (Human Phenotype Ontology, HP_0010831)
Link: https://www.disgenet.org/browser/0/1/0/C1856691
